Gene list: negative regulation of cell migration
Species: Homo sapiens
Database: Harmonizome dataset GO Biological Process Annotations 2023
Description: Any process that stops, prevents, or reduces the frequency, rate or extent of cell migration. (Gene Ontology, GO_0030336)
Link: http://amigo.geneontology.org/amigo/term/GO_0030336
Set type: biological process
Association: gene-biological process associations from curated gene annotations
Measurement: association by literature curation

Genes (164):
ACVR1C, ACVRL1, ADAM15, ADARB1, ADGRG1, ADIPOQ, ADIPOR1, ADORA3, ADTRP, ALOX15B, AMH, ARHGAP4, ARHGDIB, ARID2, ARID4A, ARID4B, ARPIN, ATP1B2, BMP10, BMPR1A, BRMS1, BRMS1L, BST2, CALR, CD74,
CDH1, CDH11, CHRD, CITED2, CLASP1, CLASP2, CLDN19, CLDN3, CLDN5, CLIC4, COL3A1, CORO1C, CX3CL1, CYP1B1, DAB2IP, DACH1, DAG1, DLG5, DNAI3, DPEP1, DPYSL3, DRD2, DUSP10, DUSP22, DUSP3,
DYNLL1, EMILIN1, EMILIN2, ENG, EPHA1, EPHA4, EPPK1, EVL, FGF2, FLCN, FOXO3, FUZ, GJA1, GTPBP4, HAS1, HDAC1, HDAC2, HMOX1, HOXA7, HYAL2, IFITM1, IGFBP3, IGFBP5, IL4, ING1,
ING2, ITGB1BP1, JAG1, KANK1, KRT16, LDLRAD4, LIMCH1, LRP1, MACIR, MAGI2, MAPK15, MARVELD3, MCC, MCTP1, MIA3, MITF, MMRN2, NAV3, NDRG4, NEDD9, NEXMIF, NF1, NF2, NGFR, NKX2-1,
NODAL, NOG, OGT, PFN2, PHLDB2, PIP5KL1, PLXNB3, PODN, PTEN, PTPN23, PTPRG, PTPRJ, PTPRK, PTPRR, PTPRT, PTPRU, RAC1, RAP2A, RAP2B, RAP2C, RBBP4, RBBP7, RECK, RHOB, RNF20,
RNF41, ROBO1, SAP30, SAP30L, SCAI, SERPINE1, SF3B3, SF3B4, SFRP1, SFRP2, SHH, SIN3A, SIN3B, SINHCAF, SLIT2, SLURP1, SMAD7, SRGAP1, SRGAP3, STC1, STK24, STK26, SUDS3, SULF1, TACSTD2,
TBX5, TCAF1, TET1, THY1, TIMP1, TMEFF2, TMIGD3, TNN, TP53INP1, TPM1, TRIB1, VCL, WNT11, ZMYND8
